# cysteine synthase complex

Organism: Escherichia coli K-12
Source: Gene Ontology annotations
Aspect: cellular component
Evidence codes: IDA direct assay; IPI physical interaction

Cysteine synthase is a multienzyme complex made up, in E. coli, of the heteromeric hexamer serine acetyltransferase and the homodimer O-acetylserine (thiol)-lyase A.

Genes annotated directly (2):
- cysE (serine acetyltransferase): part of, IDA PMID:10993149; IPI PMID:22179612
- cysK (cysteine synthase A): part of, IDA PMID:10993149; IPI PMID:22179612; IDA PMID:3309158

Identifier: GO:0009333
Parent terms: is a transferase complex; part of cytoplasm
